# TG(22:2(13Z,16Z)/24:0/22:6(4Z,7Z,10Z,13Z,16Z,19Z))

Organism: Homo sapiens
Source: Harmonizome dataset HMDB Metabolites of Enzymes
Set type: metabolite
Association: protein-metabolite associations by manual literature curation
Measurement: association by literature curation

Genes (34):
DGAT1 CD36 APOA4 PNLIPRP1 LIPF LIPG P4HB PNLIPRP2 CPT1B CEL MOGAT3 MOGAT1 APOE CES1 APOB DGAT2 LIPC LPL PLB1 MTTP CPT1A CPT2 CETP APOA1 PNLIP
PNPLA3 APOA5 SLC27A1 LIPA MGLL LIPE MOGAT2 PNPLA4 APOC3

Link: http://www.hmdb.ca/metabolites/HMDB54409
